# Menkes disease

Organism: Saccharomyces cerevisiae S288C
Source: Alliance of Genome Resources disease annotations
Evidence codes: IEA electronic annotation; IMP mutant phenotype; ISS sequence or structural similarity

An inherited disorder of copper metabolism transmitted as an X-linked trait and characterized by the infantile onset of HYPOTHERMIA, feeding difficulties, hypotonia, SEIZURES, bony deformities, pili torti (twisted hair), and severely impaired intellectual development. Defective copper transport across plasma and endoplasmic reticulum membranes results in copper being unavailable for the synthesis of several copper containing enzymes, including PROTEIN-LYSINE 6-OXIDASE; CERULOPLASMIN; and SUPEROXIDE DISMUTASE. Pathologic changes include defects in arterial elastin, neuronal loss, and gliosis. (From Menkes, Textbook of Child Neurology, 5th ed, p125)

Associated genes (2):
- CTR1 (high-affinity Cu transporter CTR1): implicated, ISS based on SLC31A1 (Hsa) PMID:10974539
- CCC2 (Cu(2+)-transporting P-type ATPase CCC2): implicated, IMP PMID:30038027; IMP PMID:7708696; IMP PMID:7768886; 8 more | implicated via orthology, IEA based on ATP7 (Dme), ATP7A (Hsa), Atp7a (Mmu), cua-1 (Cel); IEA based on ATP7A (Hsa)

Identifier: DOID:1838
Synonyms: congenital hypocupremia; congenital hypocupremias; copper transport disease; kinky hair disease; kinky hair diseases; kinky hair syndrome
Parent terms: is a syndrome; is a hair disease; is a metal metabolism disorder; is a Metabolic Brain Diseases, Inborn; is a X-Linked Intellectual Developmental Disorders
